Organism: Xenopus tropicalis
Source: Alliance of Genome Resources disease annotations
Evidence codes: IEA electronic annotation

Associated genes (1):
- idh2 (isocitrate dehydrogenase 2 (NADP+), mitochondrial): implicated via orthology, IEA based on IDH2 (Hsa)

Disease: D-2-hydroxyglutaric aciduria 2
A D-2-hydroxyglutaric aciduria that has material basis in heterozygous mutation in IDH2 on 15q26.1.
Identifier: DOID:0111352
Synonyms: D2HGA2; IDH2-RELATED CONDITION
Parent terms: is a D-2-hydroxyglutaric aciduria; is a autosomal dominant disease
